GNF-Pf-3955
Homo sapiens, DSigDB

Evidence: PubChem bioassay activity

Targets (13):
- APOBEC3G (apolipoprotein B mRNA editing enzyme catalytic subunit 3G): Average IC50 34.05 uM
- BCL2L1 (BCL2 like 1)
- CBFB (core-binding factor subunit beta)
- ESR1 (estrogen receptor 1)
- ESR2 (estrogen receptor 2)
- GMNN (geminin DNA replication inhibitor): Potency 2.9093 uM; Potency 18.3564 uM
- IL1B (interleukin 1 beta)
- KLK7 (kallikrein related peptidase 7)
- MAPT (microtubule associated protein tau)
- MCL1 (MCL1 apoptosis regulator, BCL2 family member): IC50 3.56791 uM
- RUNX1 (RUNX family transcription factor 1)
- SLC5A7 (solute carrier family 5 member 7)
- TDP1 (tyrosyl-DNA phosphodiesterase 1): Potency 14.581 uM
